GO term: maturation of LSU-rRNA from tricistronic rRNA transcript (SSU-rRNA, 5.8S rRNA, LSU-rRNA)
Species: Canis lupus familiaris
Database: Gene Ontology annotations
Description: Any process involved in the maturation of a precursor Large SubUnit (LSU) ribosomal RNA (rRNA) molecule into a mature LSU-rRNA molecule from the pre-rRNA molecule originally produced as a tricistronic rRNA transcript that contains the Small Subunit (SSU) rRNA, 5.8S rRNA, and Large Subunit (LSU) in that order from 5' to 3' along the primary transcript.
Identifier: GO:0000463
Parent terms: is a maturation of LSU-rRNA
Child terms with annotated genes: cleavage in ITS2 between 5.8S rRNA and LSU-rRNA of tricistronic rRNA transcript (SSU-rRNA, 5.8S rRNA, LSU-rRNA) (7)
Aspect: biological process
Evidence codes: IBA biological aspect of ancestor; IEA electronic annotation

Genes annotated directly (3):
- A0A8I3QM43: involved in, IEA; IBA
- PES1 (pescadillo ribosomal biogenesis factor 1): involved in, IEA
- RPL35 (ribosomal protein L35): involved in, IEA; IBA

Genes annotated directly: involved in, IBA (5):
LOC102151399, A0A8I3N7K4, RRP15, A0A8I3MS79, DDX18

Genes annotated directly: involved in, IBA; IEA (13):
FTSJ3, RPF2, RBM34, BOP1, A0A8I3P934, A0A8I3PLT9, WDR12, ZNHIT6, A0A8I3PX95, RPL7, URB1, A0A8I3P7N2, RPL7L1

Further genes annotated to more specific terms (6):
A0A8I3Q8U4, A0A8I3NSI9, A0A8I3S3E7, LOC119876347, A0A8I3NR01, NOL9
